Organism: Homo sapiens
Source: Rat Genome Database disease ontology annotations
Evidence codes: EXP inferred from experiment

Genes annotated directly (3):
- C1QA (complement C1q A chain): EXP from CTD PMID:8840296
- IFNG (interferon gamma): EXP from CTD PMID:1825860
- MASP2 (MBL associated serine protease 2): EXP from CTD PMID:12904520

Further genes annotated to more specific terms (24):
- CD86 (CD86 molecule)
- IGF1 (insulin like growth factor 1)
- PLAU (plasminogen activator, urokinase)
- CCL2 (C-C motif chemokine ligand 2)
- BTK (Bruton tyrosine kinase)
- HLA-DQA1 (major histocompatibility complex, class II, DQ alpha 1)
- CSF3 (colony stimulating factor 3)
- IL27 (interleukin 27)
- IL1RN (interleukin 1 receptor antagonist)
- HMOX1 (heme oxygenase 1)
- IL5 (interleukin 5)
- MEFV (MEFV innate immunity regulator, pyrin)
- KNG1 (kininogen 1)
- PLAT (plasminogen activator, tissue type)
- C8B (complement C8 beta chain)
- CX3CR1 (C-X3-C motif chemokine receptor 1)
- CFD (complement factor D)
- C8A (complement C8 alpha chain)
- ALB (albumin)
- AGT (angiotensinogen)
- PON1 (paraoxonase 1)
- C3 (complement C3)
- FCGR2A (Fc gamma receptor IIa)
- ACE (angiotensin I converting enzyme)

Disease: hypersensitivity reaction type III disease
A hypersensitivity reaction disease that is characterized by the accumulation of antigen-antibody immune complexes, causing an inflammatory response and injury.
Identifier: DOID:1557
Synonyms: Immune Complex Disease; Immune Complex Diseases; Type III Hypersensitivities; Type III Hypersensitivity
Parent terms: is a hypersensitivity reaction disease; is a allergic disease
Child terms with annotated genes: type I complement component 8 deficiency (1); type II complement component 8 deficiency (1); arthus reaction (4); Serum Sickness (1); hypersensitivity vasculitis (17)
